GO term: laminin-423 trimer
Species: Macaca mulatta
Database: Gene Ontology annotations
Description: A laminin complex composed of alpha4, beta2 and gamma3 polypeptide chains.
Identifier: GO:1990338
Synonyms: laminin-14 complex; laminin-423
Parent terms: is a laminin trimer
Aspect: cellular component
Evidence codes: IEA electronic annotation

Genes annotated directly (2):
- LAMA4 (laminin subunit alpha 4): part of, IEA
- LAMC3 (laminin subunit gamma 3): part of, IEA
